Organism: Homo sapiens
Source: miEAA, NPInter mature

microRNAs (56):
- hsa-miR-106a-3p
- hsa-miR-126-3p
- hsa-miR-1284
- hsa-miR-130a-3p
- hsa-miR-130b-3p
- hsa-miR-1324
- hsa-miR-143-3p
- hsa-miR-16-2-3p
- hsa-miR-17-3p
- hsa-miR-183-3p
- hsa-miR-186-3p
- hsa-miR-191-3p
- hsa-miR-194-5p
- hsa-miR-195-3p
- hsa-miR-19a-3p
- hsa-miR-19b-1-5p
- hsa-miR-2114-3p
- hsa-miR-23a-3p
- hsa-miR-23b-3p
- hsa-miR-23c
- hsa-miR-301a-3p
- hsa-miR-301b-3p
- hsa-miR-302c-3p
- hsa-miR-3143
- hsa-miR-3145-3p
- hsa-miR-3163
- hsa-miR-3171
- hsa-miR-3182
- hsa-miR-323a-3p
- hsa-miR-338-3p
- hsa-miR-340-3p
- hsa-miR-345-5p
- hsa-miR-374a-3p
- hsa-miR-374b-3p
- hsa-miR-410-3p
- hsa-miR-4256
- hsa-miR-4282
- hsa-miR-4295
- hsa-miR-4320
- hsa-miR-448
- hsa-miR-452-3p
- hsa-miR-454-3p
- hsa-miR-455-3p
- hsa-miR-486-3p
- hsa-miR-491-3p
- hsa-miR-545-3p
- hsa-miR-548a-3p
- hsa-miR-548c-3p
- hsa-miR-548e-3p
- hsa-miR-548f-3p
- hsa-miR-548l
- hsa-miR-548t-5p
- hsa-miR-568
- hsa-miR-577
- hsa-miR-671-3p
- hsa-miR-944

microRNA set: AUH
